Organism: Homo sapiens
Source: Harmonizome dataset TargetScan Predicted Conserved microRNA Targets
Set type: microRNA
Association: target gene-microRNA associations predicted using conserved miRNA seed sequences
Measurement: association by computational motif search

Genes (132):
- GPC4 (glypican 4)
- DCUN1D1 (defective in cullin neddylation 1 domain containing 1)
- CNTN1 (contactin 1)
- OAZ3 (ornithine decarboxylase antizyme 3)
- ATXN7L3B (ataxin 7 like 3B)
- BRD4 (bromodomain containing 4)
- ADO (2-aminoethanethiol dioxygenase)
- STMN4 (stathmin 4)
- LPP (LIM domain containing preferred translocation partner in lipoma)
- FKBP4 (FKBP prolyl isomerase 4)
- GBP3 (guanylate binding protein 3)
- VPS25 (vacuolar protein sorting 25 homolog)
- LMCD1 (LIM and cysteine rich domains 1)
- RNF144A (ring finger protein 144A)
- KDELR2 (KDEL endoplasmic reticulum protein retention receptor 2)
- ACTN1 (actinin alpha 1)
- PEX5 (peroxisomal biogenesis factor 5)
- NSD2 (nuclear receptor binding SET domain protein 2)
- ZNF706 (zinc finger protein 706)
- MFAP3L (microfibril associated protein 3 like)
- TC2N (tandem C2 domains, nuclear)
- GALNT2 (polypeptide N-acetylgalactosaminyltransferase 2)
- ATP6V1A (ATPase H+ transporting V1 subunit A)
- PPM1A (protein phosphatase, Mg2+/Mn2+ dependent 1A)
- ATP9A (ATPase phospholipid transporting 9A)
- TACR1 (tachykinin receptor 1)
- R3HDM2 (R3H domain containing 2)
- NOVA1 (NOVA alternative splicing regulator 1)
- SNCA (synuclein alpha)
- KIAA0408 (KIAA0408)
- SOX4 (SRY-box transcription factor 4)
- MAML3 (mastermind like transcriptional coactivator 3)
- ADH5 (alcohol dehydrogenase 5 (class III), chi polypeptide)
- APH1A (aph-1A gamma-secretase subunit)
- SMG6 (SMG6 nonsense mediated mRNA decay factor)
- EIF4B (eukaryotic translation initiation factor 4B)
- SHISA6 (shisa family member 6)
- ADGRB3 (adhesion G protein-coupled receptor B3)
- GABRA4 (gamma-aminobutyric acid type A receptor subunit alpha4)
- MEF2A (myocyte enhancer factor 2A)
- SLC35G1 (solute carrier family 35 member G1)
- CSF1 (colony stimulating factor 1)
- DCX (doublecortin)
- CALCR (calcitonin receptor)
- MAST3 (microtubule associated serine/threonine kinase 3)
- ZSWIM6 (zinc finger SWIM-type containing 6)
- FAM168B (family with sequence similarity 168 member B)
- POU4F1 (POU class 4 homeobox 1)
- UBE2R2 (ubiquitin conjugating enzyme E2 R2)
- HNRNPC (heterogeneous nuclear ribonucleoprotein C)
- CD93 (CD93 molecule)
- CACNB2 (calcium voltage-gated channel auxiliary subunit beta 2)
- CNOT6L (CCR4-NOT transcription complex subunit 6 like)
- UBN2 (ubinuclein 2)
- POU2F2 (POU class 2 homeobox 2)
- FRMPD4 (FERM and PDZ domain containing 4)
- SPIN1 (spindlin 1)
- MTCP1 (mature T cell proliferation 1)
- LRP4 (LDL receptor related protein 4)
- HNRNPU (heterogeneous nuclear ribonucleoprotein U)
- ELAVL2 (ELAV like RNA binding protein 2)
- FNDC4 (fibronectin type III domain containing 4)
- ZFAND3 (zinc finger AN1-type containing 3)
- USP14 (ubiquitin specific peptidase 14)
- ATP1B2 (ATPase Na+/K+ transporting subunit beta 2)
- SLC22A17 (solute carrier family 22 member 17)
- MBD6 (methyl-CpG binding domain protein 6)
- SLC4A8 (solute carrier family 4 member 8)
- MORF4L2 (mortality factor 4 like 2)
- KLF15 (KLF transcription factor 15)
- GGA2 (golgi associated, gamma adaptin ear containing, ARF binding protein 2)
- RBM24 (RNA binding motif protein 24)
- EDA (ectodysplasin A)
- ZEB2 (zinc finger E-box binding homeobox 2)
- ATXN7L3 (ataxin 7 like 3)
- FXR2 (FMR1 autosomal homolog 2)
- YTHDC1 (YTH N6-methyladenosine RNA binding protein C1)
- NRK (Nik related kinase)
- LTBP2 (latent transforming growth factor beta binding protein 2)
- LRRTM3 (leucine rich repeat transmembrane neuronal 3)
- POLDIP2 (DNA polymerase delta interacting protein 2)
- PDPR (pyruvate dehydrogenase phosphatase regulatory subunit)
- YTHDF3 (YTH N6-methyladenosine RNA binding protein F3)
- ANKRD52 (ankyrin repeat domain 52)
- EPB41L1 (erythrocyte membrane protein band 4.1 like 1)
- BEND3 (BEN domain containing 3)
- KPNA4 (karyopherin subunit alpha 4)
- RAB5B (RAB5B, member RAS oncogene family)
- MAP1A (microtubule associated protein 1A)
- SPAG7 (sperm associated antigen 7)
- PTPN11 (protein tyrosine phosphatase non-receptor type 11)
- ZBED4 (zinc finger BED-type containing 4)
- CFAP91 (cilia and flagella associated protein 91)
- TMEM92 (transmembrane protein 92)
- JDP2 (Jun dimerization protein 2)
- ITPRIPL2 (ITPRIP like 2)
- PTPRO (protein tyrosine phosphatase receptor type O)
- MBNL1 (muscleblind like splicing regulator 1)
- RAB11FIP4 (RAB11 family interacting protein 4)
- SYNGAP1 (synaptic Ras GTPase activating protein 1)
- ATP10B (ATPase phospholipid transporting 10B (putative))
- ZC3H7B (zinc finger CCCH-type containing 7B)
- STRN3 (striatin 3)
- NALF2 (NALCN channel auxiliary factor 2)
- SLF2 (SMC5/6 complex localization factor 2)
- DPYSL2 (dihydropyrimidinase like 2)
- IKBKB (inhibitor of nuclear factor kappa B kinase subunit beta)
- POLR2J3 (RNA polymerase II subunit J3)
- CPLX2 (complexin 2)
- NMNAT2 (nicotinamide nucleotide adenylyltransferase 2)
- MTUS2 (microtubule associated scaffold protein 2)
- TAOK1 (TAO kinase 1)
- TNPO2 (transportin 2)
- ENY2 (ENY2 transcription and export complex 2 subunit)
- RBM14 (RNA binding motif protein 14)
- PLXNA1 (plexin A1)
- MTCL3 (MTCL family member 3)
- RIMKLA (ribosomal modification protein rimK like family member A)
- SLC24A2 (solute carrier family 24 member 2)
- FAM124A (family with sequence similarity 124 member A)
- NXPH3 (neurexophilin 3)
- NUFIP2 (nuclear FMR1 interacting protein 2)
- PIRT (phosphoinositide interacting regulator of transient receptor potential channels)
- ATP11A (ATPase phospholipid transporting 11A)
- HIF1AN (hypoxia inducible factor 1 subunit alpha inhibitor)
- TMEM127 (transmembrane protein 127)
- HEYL (hes related family bHLH transcription factor with YRPW motif like)
- KY (kyphoscoliosis peptidase)
- MEX3A (mex-3 RNA binding family member A)
- WASF2 (WASP family member 2)
- NDST1 (N-deacetylase and N-sulfotransferase 1)
- SH3BGRL2 (SH3 domain binding glutamate rich protein like 2)

Gene list: hsa-miR-2392
Link: http://www.targetscan.org/cgi-bin/targetscan/vert_70/targetscan.cgi?mirg=hsa-miR-2392
